# hypogonadotropic hypogonadism 16 with or without anosmia

Organism: Homo sapiens
Source: GenCC gene-disease validity submissions

Genes (1):
- SEMA3A (semaphorin 3A): limited (autosomal dominant, Ambry Genetics); strong (autosomal dominant, Labcorp Genetics (formerly Invitae)) PMID:22416012 PMID:22927827; strong (semidominant, PanelApp Australia) PMID:20301509 PMID:21059704

Identifier: MONDO:0013961
